GO term: sterol biosynthetic process
Species: Macaca mulatta
Database: Gene Ontology annotations
Description: The chemical reactions and pathways resulting in the formation of sterols, steroids with one or more hydroxyl groups and a hydrocarbon side-chain in the molecule.
Identifier: GO:0016126
Synonyms: sterol anabolism; sterol biosynthesis; sterol formation; sterol synthesis
Parent terms: is a steroid biosynthetic process; is a sterol metabolic process
Child terms with annotated genes: cholesterol biosynthetic process (23); zymosterol biosynthetic process (13)
Aspect: biological process
Evidence codes: IBA biological aspect of ancestor; IEA electronic annotation

Genes annotated directly (3):
- SQLE (squalene epoxidase): involved in, IEA; IBA
- HMGCR (3-hydroxy-3-methylglutaryl-CoA reductase): involved in, IBA
- FAXDC2 (fatty acid hydroxylase domain containing 2): involved in, IBA

Genes annotated directly: involved in, IEA (4):
- DHCR7 (7-dehydrocholesterol reductase)
- LBR (lamin B receptor)
- PMVK (phosphomevalonate kinase)
- TM7SF2 (transmembrane 7 superfamily member 2)

Further genes annotated to more specific terms (17):
- ARV1 (ARV1 homolog, fatty acid homeostasis modulator)
- CH25H (cholesterol 25-hydroxylase)
- DHCR24 (24-dehydrocholesterol reductase)
- FDFT1 (farnesyl-diphosphate farnesyltransferase 1)
- G6PD (glucose-6-phosphate dehydrogenase)
- HMGCS1 (3-hydroxy-3-methylglutaryl-CoA synthase 1)
- IDI1 (isopentenyl-diphosphate delta isomerase 1)
- INSIG1 (insulin induced gene 1)
- INSIG2 (insulin induced gene 2)
- LOC699486 (liver carboxylesterase 1)
- LOC720399
- LSS (lanosterol synthase)
- MSMO1 (methylsterol monooxygenase 1)
- MVD (mevalonate diphosphate decarboxylase)
- MVK (mevalonate kinase)
- NSDHL (NAD(P) dependent 3-beta-hydroxysteroid dehydrogenase NSDHL)
- SC5D (sterol-C5-desaturase)
